# potassium ion binding

Organism: Aspergillus nidulans FGSC A4
Source: Gene Ontology annotations
Aspect: molecular function
Evidence codes: IEA electronic annotation

Binding to a potassium ion (K+).

Genes annotated directly (1):
- pkiA: enables, IEA

Identifier: GO:0030955
Synonyms: K ion binding
Parent terms: is a alkali metal ion binding
